Organism: Homo sapiens
Source: miEAA, MNDR precursor

microRNAs (12):
- hsa-mir-151a
- hsa-mir-664a
- hsa-mir-451a
- hsa-mir-124-2
- hsa-mir-509-1
- hsa-mir-371a
- hsa-mir-124-3
- hsa-mir-1184-1
- hsa-mir-203a
- hsa-mir-1972-1
- hsa-mir-663a
- hsa-mir-486-1

microRNA set: Endometrial Neoplasms
